Organism: Homo sapiens
Source: Harmonizome dataset MiRTarBase microRNA Targets
Set type: microRNA
Association: target gene-microRNA associations from low-throughput or high-throughput microRNA targeting studies
Measurement: association by data aggregation

Genes (10):
KRAS, ROBO1, TRAPPC2B, SMAD7, SIRT1, PTEN, EZH2, PPM1D, NR4A2, FHIT

Gene set: hsa-miR-217
Link: http://mirtarbase.mbc.nctu.edu.tw/php/detail.php?mirtid=MIRT000144
